GO term: cardiolipin synthase activity
Species: Schizosaccharomyces pombe
Database: Gene Ontology annotations
Description: Catalysis of the reaction: phosphatidylglycerol + phosphatidylglycerol = diphosphatidylglycerol (cardiolipin) + glycerol.
Identifier: GO:0008808
Synonyms: diphosphatidylglycerol synthase activity
Parent terms: is a phosphatidyltransferase activity
Aspect: molecular function
Evidence codes: ISO sequence orthology

Genes annotated directly (1):
- crd1 (cardiolipin synthase/ hydrolase fusion protein Crd1;mitochondrial hydrolase, N-terminal portion of Crd1 fusion protein): enables, ISO
